S-adenosyl-L-methionine:8-amino-7-oxononanoate transaminase activity
Aspergillus nidulans FGSC A4, Gene Ontology annotations

Catalysis of the reaction: (8S)-8-amino-7-oxononanoate + S-adenosyl-L-methionine = S-adenosyl-4-methylsulfanyl-2-oxobutanoate + (7R,8S)-7,8-diammoniononanoate.

Identifier: GO:0004015
Synonyms: adenosyl methionine-8-amino-7-oxononanoate transaminase activity; adenosylmethionine-8-amino-7-oxononanoate aminotransferase activity; adenosylmethionine-8-amino-7-oxononanoate transaminase activity
Parent terms: is a transaminase activity
Aspect: molecular function
Evidence codes: IBA biological aspect of ancestor; IEA electronic annotation

Genes annotated directly (1):
- bioDA (adenosylmethionine-8-amino-7-oxononanoate aminotransferase): enables, IBA; IEA
